Organism: Gallus gallus
Source: Gene Ontology annotations
Aspect: biological process
Evidence codes: IEA electronic annotation

Genes annotated directly (1):
- FFAR4 (free fatty acid receptor 4): involved in, IEA

GO term: positive regulation of glucagon secretion
Any process that activates or increases the frequency, rate or extent of the regulated release of glucagon.
Identifier: GO:0070094
Synonyms: up regulation of glucagon secretion; up-regulation of glucagon secretion; upregulation of glucagon secretion
Parent terms: is a regulation of glucagon secretion; is a positive regulation of peptide hormone secretion
Regulates: positively regulates glucagon secretion
